# replication fork processing

Organism: Homo sapiens
Source: Harmonizome dataset GO Biological Process Annotations 2025
Set type: biological process
Association: gene-biological process associations from curated gene annotations
Measurement: association by literature curation

The process in which a DNA replication fork that has stalled (due to DNA damage, DNA secondary structure, bound proteins, dNTP shortage, or other causes) is repaired and replication is restarted. (Gene Ontology, GO_0031297)

Genes (49):
DNA2, RTEL1, RECQL, OOEP, KHDC3L, FANCM, MMS22L, DONSON, GEN1, EME1, SERPINA2, POLK, RFWD3, ETAA1, BARD1, ARTN, RAD50, FAM111A, EXO1, CARM1, TIMELESS, DDX11, SAMHD1, CDK9, BLM,
CENPX, SETMAR, CENPS-CORT, PARP1, ZRANB3, FBH1, PRIMPOL, RAD51, NUCKS1, ATRX, BRCA1, TRAIP, EXD2, RBBP8, TONSL, SMARCAL1, MUS81, BOD1L1, ASF1A, EME2, PCNA, MRE11, WRN, BRCA2

Link: http://amigo.geneontology.org/amigo/term/GO:0031297
